hand joint
Mus musculus, Alliance of Genome Resources curated wild-type expression

Identifier: EMAPA:32641
Parent terms: is a forelimb joint; is a autopod joint; part of hand
Child terms with annotated genes: metacarpal-phalangeal joint (3); forelimb interphalangeal joint (19); carpal-metacarpal joint (1)
Aspect: anatomical structure

Genes expressed here (32):
- Nell2 (NEL-like 2): (TS21, RNA in situ) PMID:33497014
- Foxd2 (forkhead box D2): (TS22, RNA in situ) PMID:9510020
- Irx1 (Iroquois homeobox 1): (TS21, RNA in situ) PMID:20408909; (TS22, RNA in situ) PMID:20408909
- Osr1 (odd-skipped related transcription factor 1): (TS21, RNA in situ) PMID:16554187
- Gdf5 (growth differentiation factor 5): (TS23, RNA in situ) PMID:18729207; (TS22, RNA in situ) PMID:18729207; 6 more
- Ccn4 (cellular communication network factor 4): (TS21, RNA in situ) PMID:19185060
- Ecm1 (extracellular matrix protein 1): (TS25, immunohistochemistry) PMID:11165938; (TS25, RNA in situ) PMID:11165938
- Hoxd11 (homeobox D11): (TS21, RNA in situ) PMID:10075839
- Ntn1 (netrin 1): (TS22, RNA in situ) PMID:12351186
- Sfrp2 (secreted frizzled-related protein 2): (TS22, RNA in situ) PMID:18729207; (TS23, RNA in situ) PMID:18729207; 3 more
- Hoxa13 (homeobox A13): (TS21, RNA in situ) PMID:10075839; (TS21, RNA in situ) PMID:33497014
- 9530018H14Rik (RIKEN cDNA 9530018H14 gene): (TS21, RNA in situ) PMID:31838787
- Met (met proto-oncogene, receptor tyrosine kinase): (TS22, RNA in situ) PMID:11061428
- Ano6 (anoctamin 6): (TS21, RNA in situ) PMID:33497014
- Pclaf (PCNA clamp associated factor): (TS21, RNA in situ) PMID:16815099
- Wnt16 (WNT family member 16): (TS21, RNA in situ) PMID:19185060
- Ssc5d (scavenger receptor cysteine rich family, 5 domains): (TS22, RNA in situ) PMID:34150754
- Dbx2 (developing brain homeobox 2): (TS21, RNA in situ) PMID:33497014; (TS22, RNA in situ) PMID:33497014
- Sulf1 (sulfatase 1): (TS22, RNA in situ) PMID:18213582
- Dkk3 (dickkopf WNT signaling pathway inhibitor 3): (TS21, RNA in situ) PMID:19185060
- Barx2 (BarH-like homeobox 2): (TS21, RNA in situ) PMID:15800003
- Dcx (doublecortin): (TS22, knock-in reporter) PMID:21162077
- Sulf2 (sulfatase 2): (TS22, RNA in situ) PMID:18213582
- Hoxd13 (homeobox D13): (TS21, RNA in situ) PMID:10075839; (TS21, RNA in situ) PMID:33497014
- Sfrp1 (secreted frizzled-related protein 1): (TS23, RNA in situ) PMID:18729207
- Irx2 (Iroquois homeobox 2): (TS21, RNA in situ) PMID:20408909; (TS22, RNA in situ) PMID:20408909
- Trps1 (transcriptional repressor GATA binding 1): (TS21, RNA in situ) PMID:18054290
- Hoxd12 (homeobox D12): (TS21, RNA in situ) PMID:10075839
- Osr2 (odd-skipped related 2): (TS21, RNA in situ) PMID:16554187
- Fmod (fibromodulin): (TS22, RNA in situ) PMID:34150754
- Wnt11 (WNT family member 11): (TS21, RNA in situ) PMID:19185060
- Scx (scleraxis scleraxis bHLH transcription factor): (TS21, RNA in situ) PMID:30225906

Further genes annotated to more specific terms (12):
- Bmp2 (bone morphogenetic protein 2)
- Cdon (cell adhesion associated, oncogene regulated)
- Cyp26b1 (cytochrome P450, family 26, subfamily b, polypeptide 1)
- Glis1 (GLIS family zinc finger 1)
- Igf1r (insulin-like growth factor I receptor)
- Igfbp3 (insulin-like growth factor binding protein 3)
- Kmt2c (lysine (K)-specific methyltransferase 2C)
- Robo1 (roundabout guidance receptor 1)
- Robo2 (roundabout guidance receptor 2)
- Slit3 (slit guidance ligand 3)
- Sox9 (SRY (sex determining region Y)-box 9)
- Stc1 (stanniocalcin 1)
